DNA secondary structure binding
Homo sapiens, Harmonizome dataset GO Molecular Function Annotations 2023

Interacting selectively and non-covalently with DNA containing secondary structure elements such as four-way junctions, bubbles, loops, Y-form DNA, or double-strand/single-strand junctions. (Gene Ontology, GO_0000217)

Link: http://amigo.geneontology.org/amigo/term/GO:0000217
Set type: molecular function
Association: gene-molecular function associations from curated gene annotations
Measurement: association by literature curation

Genes (34):
MAPT, RECQL4, HMGA2, MSH6, CLSPN, ABL1, MSH2, SMC5, MEF2C, ERCC5, HMGB2, RAD51C, RAD18, RAD51AP1, RAD51B, NEIL3, XRCC2, BLM, NR0B1, WRN, SMC6, HAND2, YY1, XPC, MEN1,
FANCM, KMT2A, RAD51D, GEN1, HMGB1, HMGA1, LIN54, XRCC3, HMGB3
